# AURKC (aurora kinase C)

Organism: Homo sapiens
Source: KEA3, BioGRID 2021 library
Content: binding partners from BioGRID

Interacting proteins (33):
HSP90AB3P INCENP DHX38 OTX2 FKBP5 TP63 H3C1 TACC2 AURKB NEDD4 CDC37 CDK5 MYH1 MYH8 CADPS CENPA HSP90AB1 C12orf43 SRPK1 BRCA1 HSP90AA1 HSP90AA5P ANLN LNX1 MYH4
BRD2 USP19 BIRC7 BIRC5 NEDD4L TUBB8 ACACA HSP90AA4P
